Relations of Homo sapiens ANGPTL5 in MSigDB transcription factor motif sets, through Pathway Commons

ANGPTL5 has its expression controlled by FOXN1; MYB; SP1; YY1.